# RP11-473M20.16

Organism: Homo sapiens
Source: miEAA, NPInter mature

microRNAs (14):
- hsa-miR-126-5p
- hsa-miR-93-3p
- hsa-miR-5585-3p
- hsa-miR-3135a
- hsa-miR-139-3p
- hsa-miR-20b-3p
- hsa-miR-19b-1-5p
- hsa-miR-106a-3p
- hsa-miR-4430
- hsa-miR-3609
- hsa-miR-106b-3p
- hsa-miR-3159
- hsa-miR-373-3p
- hsa-miR-371a-3p
